hnrnpa1b
Danio rerio, FishEnrichr library WikiPathways 2018

Set type: genes taking part in a curated pathway

Genes (27):
rngtt tra2b celf2 hnrnpk srsf5b eftud2 sf3b1 sf3b2 ppm1g papola ptbp1a hnrnpl ddx20 clasrp celf1 hnrnpca sf3a3 srsf5a hnrnpm sf3b3 hnrnpaba sf3a2 hnrnpd sf3b5 ncbp2
srp54 sf3b4
